# regulation of chromatin silencing (GO:0031935)

Organism: Saccharomyces cerevisiae
Source: YeastEnrichr library GO Biological Process 2018
Set type: genes annotated to a Gene Ontology biological process

Genes (19):
- CDC6 (AAA family ATPase CDC6)
- GSP1 (Ran GTPase GSP1)
- YRB2 (Yrb2p)
- TBF1 (Tbf1p)
- ORC5 (origin recognition complex subunit 5)
- BDF1 (chromatin-binding protein BDF1)
- HHO1 (histone H1)
- RTF1 (RNA polymerase-associated protein)
- RAP1 (DNA-binding transcription factor RAP1)
- HDA1 (histone deacetylase HDA1)
- CDC45 (DNA replication initiation factor CDC45)
- CDC7 (serine/threonine protein kinase CDC7)
- HIR1 (Hir1p)
- NAT4 (N-terminal L-serine N(alpha)-acetyltransferase NatD)
- YTA7 (chromatin segregase YTA7)
- HIR2 (Hir2p)
- CTR9 (Ctr9p)
- ADR1 (DNA-binding transcription factor ADR1)
- PAF1 (Paf1p)
